# monoatomic ion channel complex

Organism: Homo sapiens
Source: Harmonizome dataset GO Cellular Component Annotations 2023
Set type: cellular component
Association: gene-cellular component associations from curated gene annotations
Measurement: association by literature curation

A protein complex that spans a membrane and forms a water-filled channel across the phospholipid bilayer allowing selective ion transport down its electrochemical gradient. (Gene Ontology, GO_0034702)

Genes (37):
- ANO6 (anoctamin 6)
- BEST1 (bestrophin 1)
- BEST2 (bestrophin 2)
- CHRFAM7A (CHRNA7 (exons 5-10) and FAM7A (exons A-E) fusion)
- CHRNA1 (cholinergic receptor nicotinic alpha 1 subunit)
- CHRNA2 (cholinergic receptor nicotinic alpha 2 subunit)
- CHRNA3 (cholinergic receptor nicotinic alpha 3 subunit)
- CHRNA4 (cholinergic receptor nicotinic alpha 4 subunit)
- CHRNA5 (cholinergic receptor nicotinic alpha 5 subunit)
- CHRNA7 (cholinergic receptor nicotinic alpha 7 subunit)
- CHRNA9 (cholinergic receptor nicotinic alpha 9 subunit)
- CHRNB1 (cholinergic receptor nicotinic beta 1 subunit)
- CHRNB2 (cholinergic receptor nicotinic beta 2 subunit)
- CHRNB4 (cholinergic receptor nicotinic beta 4 subunit)
- CHRND (cholinergic receptor nicotinic delta subunit)
- CHRNE (cholinergic receptor nicotinic epsilon subunit)
- CLCN7 (Cl-/H+ antiporter 7)
- GRID2 (glutamate ionotropic receptor delta type subunit 2)
- KCNQ1 (potassium voltage-gated channel subfamily Q member 1)
- LRRC8A (leucine rich repeat containing 8 VRAC subunit A)
- LRRC8B (leucine rich repeat containing 8 VRAC subunit B)
- LRRC8C (leucine rich repeat containing 8 VRAC subunit C)
- LRRC8D (leucine rich repeat containing 8 VRAC subunit D)
- LRRC8E (leucine rich repeat containing 8 VRAC subunit E)
- OSTM1 (osteoclastogenesis associated transmembrane protein 1)
- PKD1 (polycystin 1, transient receptor potential channel interacting)
- PKD1L3 (polycystin 1 like 3, transient receptor potential channel interacting)
- PKD2 (polycystin 2, transient receptor potential cation channel)
- SHISA9 (shisa family member 9)
- STXBP5 (syntaxin binding protein 5)
- TRPC1 (transient receptor potential cation channel subfamily C member 1)
- TRPC3 (transient receptor potential cation channel subfamily C member 3)
- TRPC4 (transient receptor potential cation channel subfamily C member 4)
- TRPC5 (transient receptor potential cation channel subfamily C member 5)
- TRPC6 (transient receptor potential cation channel subfamily C member 6)
- TRPM2 (transient receptor potential cation channel subfamily M member 2)
- UNC80 (unc-80 subunit of NALCN channel complex)

Link: http://amigo.geneontology.org/amigo/term/GO:0034702
